# oligosaccharide metabolic process

Organism: Caenorhabditis elegans
Source: Gene Ontology annotations
Aspect: biological process
Evidence codes: IBA biological aspect of ancestor; IEA electronic annotation

The chemical reactions and pathways involving oligosaccharides, molecules with between two and (about) 20 monosaccharide residues connected by glycosidic linkages.

Genes annotated directly (3):
- gana-1 (Alpha-galactosidase): involved in, IBA
- mogs-1 (Mannosyl-oligosaccharide glucosidase): involved in, IEA
- R03E9.2 (Glycosyl hydrolase family 63 C-terminal domain-containing protein): involved in, IEA

Further genes annotated to more specific terms (10):
- gly-20 (Alpha-1,6-mannosyl-glycoprotein 2-beta-N-acetylglucosaminyltransferase)
- gob-1 (Trehalose-phosphatase)
- mpdu-1 (Mannose-P-dolichol utilization defect 1 protein homolog)
- tps-1 (Alpha,alpha-trehalose-phosphate synthase)
- tps-2 (Alpha,alpha-trehalose-phosphate synthase;Trehalose-6-phosphate phosphatase C-terminal domain-containing protein)
- tre-1 (Trehalase)
- tre-2 (Trehalase)
- tre-3 (Trehalase)
- tre-4 (Trehalase)
- tre-5 (Trehalase)

Identifier: GO:0009311
Synonyms: oligosaccharide metabolism
Parent terms: is a carbohydrate metabolic process
Child terms with annotated genes: disaccharide metabolic process (8); oligosaccharide biosynthetic process (5); oligosaccharide catabolic process (5)
